Organism: Homo sapiens
Source: miEAA, NPInter mature

microRNAs (6):
- hsa-miR-452-3p
- hsa-miR-4676-3p
- hsa-miR-188-3p
- hsa-miR-6866-3p
- hsa-miR-892c-3p
- hsa-miR-103a-2-5p

microRNA set: FZD10-AS1
